Organism: Homo sapiens
Source: Harmonizome dataset GeneRIF Biological Term Annotations
Set type: biological term
Association: gene-biological term associations from literature-supported statements describing functions of genes
Measurement: association by literature curation

Genes (281):
CTTN, POLG, CR2, HSPA5, NPM1, RPS9, GHRL, NOTCH1, FASLG, SPP1, IGFBP1, PMEL, PRL, COL1A1, IGF2, PRNP, ALB, CAMP, SRSF1, FN1, GAST, CD44, KIF21A, MAPK1, CTSD,
HIF1A, BRD4, SERPINE1, HTT, C3, CASP3, PSEN1, STAT3, HTRA2, PTPRM, VCP, KMT2A, NPPB, APH1A, MEP1B, TNF, GULP1, TGM2, MMP3, POU2F1, MAPK14, GUCY1B1, LEP, ACAN, ITGB1,
TAC4, APLP2, VEGFA, PPBPP1, ABCC1, IL4, PRUNE2, KLF4, RUNX1, MALT1, YARS1, RNU2-1, CR1, LAMA5, NOTCH3, GPT, PSENEN, PKD2, FLNA, RAD51B, TGFB1, HRAS, CAPN3, ITM2B, ITGB2,
NHERF1, ATP6AP2, GRN, PPBP, VCAM1, FGF23, BRCA2, NR5A2, CTSB, PRKCA, PLEKHO1, GORASP1, APOE, PLAUR, TRPM7, FBLN1, PDYN, ICAM1, MAPK3, MMP14, HMMR, TLR3, SUMO2, COL2A1, DMD,
CAV1, NR0B2, MST1R, FYN, APC, DICER1, LAMC2, VWF, PLG, NR3C1, CXCL8, ETV5, TGM1, CASP14, CCR5, IGFBP2, RUNX1T1, TG, VSIG4, KRT18, MLH1, RPS3, FCGR1A, HSPA1A, GH1,
SEMG2, KIN, TNFSF10, MYOM1, IL1B, C5, NDEL1, RHD, INS, FMOD, JAG1, HSPG2, CHGA, ERBB4, CRP, TLR7, IAPP, VDR, C5AR2, SORL1, LAMA4, UBE3C, CFTR, PSEN2, CLDN3,
VCAN, EIF4G1, GSK3B, COL1A2, BNIP2, ERBB2, GAK, TXNRD1, ITGAM, RB1, NUCLEOLIN, MSH2, FIBCD1, APLP1, TNFAIP3, SPI1, MYH10, PIP, IGF1R, TGM3, GOLGA3, TNFRSF4, ACP3, MMP2, SRC,
SEMG1, PCNA, SCNN1G, AKT1, LRRTM3, TP63, FBN1, TGFBR3, GPNMB, PDPN, TP73, CDK5, HRNR, SERPINE2, ATXN3, MRC2, FGA, PDIA3, ELN, VTN, SP1, CASP8, SNCA, MAD2L1, EMILIN2,
BCL2L1, ATXN7, CD47, ABL1, ITGA2, SLC1A2, ZBTB7B, RAB5A, FKBP4, MCM2, PTK2, PLOD3, CHGB, IGFBP3, MMP9, HMGA2, TLR2, PLOD1, FBLN5, CRHR1, TLR4, BAGE, P4HA2, MAPT, CBLIF,
MYD88, TARDBP, PSAP, CRYBB2, PECAM1, APOH, MCM4, AHNAK, DLL1, WARS1, KLK4, FGG, MYH9, CTCF, TP53, A2M, CDCP1, MMP19, IL6, CFH, SOD1, SNAP25, DUX4L1, PTH, APP,
TGFBI, CDK1, MME, UBQLN1, ACBD3, GRP, RFC1, ETF1, ADAM19, PF4, TMSB4X, NCSTN, GSN, DSG2, TTR, NISCH, LDB3, TNNT2, F2, LRIG1, TNC, COMP, LPA, CENPC, SUMO1,
NCAM1, ARFGEF1, DUSP6, FCER2, PLOD2, FEN1

Gene list: fragments
